Organism: Mus musculus
Source: miEAA, miRTarBase mature

microRNAs (12):
mmu-miR-3110-5p, mmu-miR-3064-5p, mmu-miR-5125, mmu-miR-1950, mmu-miR-3087-3p, mmu-miR-10b-5p, mmu-miR-129-1-3p, mmu-miR-1896, mmu-miR-3085-3p, mmu-miR-153-3p, mmu-miR-10a-5p, mmu-miR-129-2-3p

microRNA set: E130311K13Rik
